Organism: Homo sapiens
Source: Harmonizome dataset DisGeNET Gene-Disease Associations
Set type: disease
Association: gene-disease associations curated from genetic association studies
Measurement: genetic association by data aggregation from genome-wide association and other genetic association studies

Genes (28):
ABHD12 ALMS1 BBS1 BBS2 CEP19 CLRN1 CNGA1 CNGA3 EYS IFT140 KIAA0586 MVK NAGLU NIPAL1 PCARE PCDH15 PHF3 PIGX PPT1 RHO RPE65 RPGRIP1 SCAPER TBCK TUB
USH1G USH2A ZDHHC24

Set: Obsolete Rod-Cone Dystrophy
Link: https://www.disgenet.org/browser/0/1/0/C4072872
